Organism: Homo sapiens
Source: Enrichr library PFOCR Pathways 2023
Set type: genes read from a pathway figure of a published paper
Resource: https://pfocr.wikipathways.org/

Genes (11):
- AGRP (agouti related neuropeptide)
- G6PC1 (glucose-6-phosphatase catalytic subunit 1)
- LEP (leptin)
- LEPR (leptin receptor)
- MAK (male germ cell associated kinase)
- MTOR (mechanistic target of rapamycin kinase)
- NPY (neuropeptide Y)
- PPARA (peroxisome proliferator activated receptor alpha)
- SOCS3 (suppressor of cytokine signaling 3)
- STAT3 (signal transducer and activator of transcription 3)
- TRAF2 (TNF receptor associated factor 2)

Gene list: PMC7430912 F5
Study: PMC7430912
